# canonical Wnt signaling pathway involved in positive regulation of cardiac outflow tract cell proliferation (GO:0061324)

Organism: Homo sapiens
Source: miEAA, GO Annotations indirect mature

microRNAs (47):
hsa-miR-101-3p hsa-miR-1226-3p hsa-miR-122b-5p hsa-miR-124-3p hsa-miR-142-3p hsa-miR-150-3p hsa-miR-155-5p hsa-miR-181a-5p hsa-miR-183-3p hsa-miR-200a-3p hsa-miR-200a-5p hsa-miR-2113 hsa-miR-214-3p hsa-miR-221-3p hsa-miR-30a-5p hsa-miR-3144-3p hsa-miR-3162-3p hsa-miR-320a-3p hsa-miR-331-3p hsa-miR-34a-3p hsa-miR-34a-5p hsa-miR-34b-5p hsa-miR-34c-3p hsa-miR-3688-5p hsa-miR-370-3p
hsa-miR-375-3p hsa-miR-3973 hsa-miR-4255 hsa-miR-4474-3p hsa-miR-4765 hsa-miR-5010-3p hsa-miR-506-5p hsa-miR-512-5p hsa-miR-520g-3p hsa-miR-520h hsa-miR-532-3p hsa-miR-548l hsa-miR-5586-3p hsa-miR-607 hsa-miR-624-3p hsa-miR-7108-5p hsa-miR-744-5p hsa-miR-7849-3p hsa-miR-8062 hsa-miR-875-5p hsa-miR-885-5p hsa-miR-891a-3p
